ferrichrome biosynthetic process
Schizosaccharomyces pombe, Gene Ontology annotations

The chemical reactions and pathways resulting in the formation of a ferrichrome. Ferrichromes are any of a group of growth-promoting Fe(III) chelates formed by various genera of microfungi. They are homodetic cyclic hexapeptides made up of a tripeptide of glycine (or other small neutral amino acids) and a tripeptide of an N'acyl-N4-hydroxy-L-ornithine.

Identifier: GO:0031169
Synonyms: ferrichrome anabolism; ferrichrome biosynthesis; ferrichrome formation; ferrichrome synthesis
Parent terms: is a hydroxymate-containing siderophore biosynthetic process
Aspect: biological process
Evidence codes: IEA electronic annotation; IGI genetic interaction; IMP mutant phenotype; ISM sequence model

Genes annotated directly (3):
- sib1 (ferrichrome synthetase Sib1): involved in, IMP PMID:16502473; IGI with sib2 (part of cellular response to iron ion starvation) PMID:20435771; IEA
- sib2 (ornithine N5 monooxygenase): involved in, IGI with sib1 (part of cellular response to iron ion starvation) PMID:20435771; IEA
- sib3 (siderophore-iron biosynthesis protein): involved in, ISM
